# 4-hydroxymandelate synthase activity

Organism: Rattus norvegicus
Source: Gene Ontology annotations
Aspect: molecular function
Evidence codes: IBA biological aspect of ancestor; IEA electronic annotation; ISO sequence orthology; ISS sequence or structural similarity

Catalysis of the reaction: 4-hydroxyphenylpyruvate + O2 = 4-hydroxymandelate + CO2.

Genes annotated directly (1):
- Hpdl (4-hydroxyphenylpyruvate dioxygenase-like): enables, IEA; ISS; IBA; ISO

Identifier: GO:0050585
Parent terms: is a oxidoreductase activity, acting on single donors with incorporation of molecular oxygen, incorporation of two atoms of oxygen
